Organism: Homo sapiens
Source: Harmonizome dataset Rummagene Transcription Factor Associations 2026
Set type: transcription factor
Association: gene-transcription factor associations from automated text-mining of biomedical literature
Measurement: association by text-mining

Genes (24):
ALKBH3, ATP1B4, CADM4, EPN3, ERVW-1, GATA3, HCN4, IQCH, JAK2, KDM4C, MYH14, MYOC, NAGPA, NES, PDE11A, PIWIL1, RAPGEF2, SEC23B, SETD3, SLC44A5, SLC9B1, TFPT, TM4SF1, TMC3

Set: PMC12303680-jcn-21-340-s001.pdf-5-TBX1_TBX1
Study: PMC12303680
